# membrane protein ectodomain proteolysis

Organism: Canis lupus familiaris
Source: Gene Ontology annotations
Aspect: biological process
Evidence codes: IBA biological aspect of ancestor; IEA electronic annotation; ISS sequence or structural similarity

The proteolytic cleavage of transmembrane proteins and release of their ectodomain (extracellular domain).

Genes annotated directly (5):
- BACE2 (beta-secretase 2): involved in, IBA; IEA
- PSEN1 (presenilin 1): involved in, IBA; IEA; ISS
- ADAM10 (ADAM metallopeptidase domain 10): involved in, IBA; IEA
- ADAM19 (ADAM metallopeptidase domain 19): involved in, IBA; IEA
- MYH9 (myosin heavy chain 9): involved in, IEA; ISS

Genes annotated directly: involved in, IEA (10):
ERAP1, DAG1, PSENEN, ADAM9, PSEN2, NCSTN, SPPL2B, ADAM17, BACE1, APH1A

Identifier: GO:0006509
Synonyms: ectodomain cleavage
Parent terms: is a membrane protein proteolysis
Child terms with annotated genes: constitutive protein ectodomain proteolysis (1)
